KINETIN RIBOSIDE
Homo sapiens, DGIdb

Targets (4):
- PAX8 (paired box 8): DTC
- NFE2L2 (NFE2 like bZIP transcription factor 2): DTC
- IDH1 (isocitrate dehydrogenase (NADP(+)) 1): DTC
- TP53 (tumor protein p53): DTC
